Organism: Caenorhabditis elegans
Source: Gene Ontology annotations
Aspect: biological process
Evidence codes: IBA biological aspect of ancestor; IEA electronic annotation

Genes annotated directly (2):
- lin-12 (lin-12/Notch intracellular domain): involved in, IEA
- nfki-1 (ANK repeat-containing protein nipk-1): involved in, IBA

Further genes annotated to more specific terms (71):
ceh-20, dlk-1, oma-1, simr-1, plx-2, ZK930.2, pmk-3, unc-52, sys-1, gsa-1, hlh-1, sma-9, let-765, tub-1, lin-41, ZK353.9, pat-3, dma-1, rnp-1, unc-13, vha-19, teg-1, unc-116, oma-2, unc-120,
unc-5, zag-1, unc-97, unc-15, unc-22, mnr-1, kpc-1, mab-5, cebp-1, pat-6, sig-7, fozi-1, mkk-4, pam-1, mag-1, ets-4, mls-2, fog-2, gld-1, fog-3, hnd-1, unc-53, sem-2, kin-1, atx-2,
clp-1, rnp-4, lin-39, ima-3, vab-3, mlk-1, fem-3, let-381, cpna-1, mek-1, lin-44, ztf-11, unc-112, vab-23, pat-4, C16C2.4, mak-2, pat-2, grdn-1, unc-89, rig-6

GO term: positive regulation of cell differentiation
Any process that activates or increases the frequency, rate or extent of cell differentiation.
Identifier: GO:0045597
Synonyms: up regulation of cell differentiation; up-regulation of cell differentiation; upregulation of cell differentiation
Parent terms: is a regulation of cell differentiation; is a positive regulation of cellular process; is a positive regulation of developmental process
Regulates: positively regulates cell differentiation
Child terms with annotated genes: positive regulation of cell fate commitment (11); positive regulation of cell development (41); positive regulation of fat cell differentiation (1); positive regulation of myeloid cell differentiation (1); positive regulation of myoblast differentiation (1); positive regulation of neuron differentiation (3); positive regulation of muscle cell differentiation (15); positive regulation of transdifferentiation (1); positive regulation of mesodermal cell differentiation (10); positive regulation of stem cell differentiation (2)
